# LHX9 (LIM homeobox 9)

Organism: Homo sapiens
Source: ChEA3 tissue library, other lower GI
Content: genes co-expressed with the factor in samples of this tissue

Co-expressed genes (300):
AC005357.1 RP11-420K14.3 SUB1P1 CXADRP2 RP11-927P21.9 LSM14A AC079753.5 RP11-564D11.3 E2F7 RP11-795A2.3 DLGAP5 AGPS-DT MCIDAS OR51B4 RP11-50B3.1 MTFR2 AC073415.2 RP11-746P2.3 LIN9 FMO8P OR51B3P RP11-807C20.2 SELENOV RASSF8 PPP4R4
MSANTD3-TMEFF1 TENT5D RP11-243J16.8 FBXL21P HMMR ARHGAP11A RP11-88H1.1 VN1R93P RP11-731C17.1 RP11-142C4.4 RGS7 EIF4A2P1 RP11-3B12.4 RP11-79C6.1 TMPRSS11CP SHCBP1 RP11-241F15.10 YPEL5P1 CCNA2 CMB9-14B22.1 ZNF729 ARL15 RUMY4 CDH10 AC007204.3
ZNF849P TTK Z95704.3 NUCKS1 WDHD1 ANP32E KIF14 AC022153.1 VIT NDUFAF4P2 UBE2U TFB2M COL11A1 CEP55 ERBB4 ECT2 TMEFF1 ST8SIA6 LLNLR-285B5.1 CIP2A FBXO5 HSPE1P21 CSE1L NUF2 MTPN
ELOVL4 TRIP13 RBM11 SNRPGP10 NPM1P13 PLK4 OLA1 OR51B6 ZNF367 HNRNPA1P4 DNAJC10 CENPA ZFP69B SPIN4 RP11-512F24.1 SPMIP4 UBE2FP3 DBX2 FGF8 AC009541.1 KRAS ADAMTS20 ASNSP3 PGRMC1 ANLN
CTA-276O3.4 DEK RP11-810K23.6 BNIP3P15 GABRG1 C18orf54 ZNF607 TMEM244 RTKN2 CKAP2L TOP2A RP11-478C6.4 GPRC6A MYBL1 RP11-809H16.3 VN1R108P RP11-167N4.4 KIF11 SENP1 PCDHA12 CTC-448F2.6 CRLS1 PIGFP1 RP5-862P8.2 DPY19L1
MARCKS MYEF2 RP11-611L7.2 P2RY14 RP11-609L3.2 ISOC1 CENPE DESI2 ERCC6L RAB39B LANCL1 RP11-478C6.5 RP11-529A4.4 GTF2IP5 FBXW11P1 FYTTD1P1 NXT2 AC026369.1 ZWILCH BUB1B INSM2 RP11-173M1.5 RP11-478C6.6 TRAV39 RPL39P38
RP11-598P20.3 CALHM4 LRRIQ3 ZNF603P TEX36 CETN4P CT55 JADE3 MTCO3P17 DCBLD2 SAV1 CENPH DPPA3P2 AGGF1P3 MTCO2P16 SCML2 C4orf46 MED21 RP11-963H4.2 FXR1 EXO1 DEPDC1 RACGAP1 ARL13A SLC39A10
RPL7P4 VAMP7 HMGB3P17 KLHL14 BNIP3P19 SNAP91 OR52N4 CNKSR2 SETP17 DSCC1 HMGN1P13 LYPD6 NUDT21 RUMY3 MATCAP2 ASF1A CTC-412M14.5 KB-1042C11.1 BORA RP11-895M11.2 CNTNAP3P1 LAMP2 RPL7P29 PHF6 RPS3AP3
RP11-568K15.2 CYCSP34 BMS1P13 VN1R51P PSIP1 PPAT RP1-81D8.5 RANP4 MTCO1P31 TAF9B URI1 SERTM1 GAS2L3 C1QL3 GASK1B RP11-548H18.2 TSLIG3B AC133551.1 STYX MS4A6E MZT1 CTC-436P18.5 SYCP2 AF224669.3 PSMD10
CTC-260E6.9 SMC4 DTL ZNF92 FAM13B CENPI SLC22A16 MRPL39 CSRNP3 GTF2A1 RP11-344N17.3 POLR2KP1 HAT1 RP11-454L9.2 PABPC4L AC079741.2 EIF2S1 ZNF260 RP11-415I12.2 C5orf22 CTD-3105H18.4 CCNI EDAR RP11-111K18.1 FIGN
NHS WDR88 SMC2 RP11-6C10.1 TMEM170B TP53TG3F KIF18A MTCO3P39 TMED10 FAM117B UBE2A TRBV26 RP11-574M7.1 IMPG2 MATN3 SLC10A5 MTCO2P17 C1orf185 AK3P2 CT45A11P RBBP9 SLC27A6 NPM1P9 ETF1P1 MTND3P10
SUMO1P2 SCRN3 MELK CALCR CDC73 RP11-475C16.1 OOSP1P2 PGR TWSG1 EPHA5 ZNF732 ZNF146 RP11-586E1.1 SCGB3A2 CCNE1 C21orf91 UBLCP1 IMPACT FRS2 RAD51AP1 CTC-471F3.5 NBEAP3 ZNF30 SSX2 CTC-471J1.10
